microRNA set: PKD2
Species: Homo sapiens
Database: miEAA, miRTarBase mature

microRNAs (5):
hsa-miR-17-5p, hsa-miR-26b-5p, hsa-miR-106b-5p, hsa-miR-93-5p, hsa-miR-21-5p
